Gene list: SHANK1
Species: Homo sapiens
Database: Harmonizome dataset Pathway Commons Protein-Protein Interactions
Description: SH3 and multiple ankyrin repeat domains 1.  (NCBI Entrez Gene Database, 50944)
Link: http://www.ncbi.nlm.nih.gov/gene/50944
Set type: interacting protein
Association: protein-protein associations from low-throughput or high-throughput protein-protein interaction data
Measurement: association by data aggregation

Genes (20):
ABCA1 ADGRB2 ADGRL1 ADGRL2 ARHGEF7 BAIAP2 BAIAP2L1 DLG4 DLGAP1 DNM2 HOMER1 MAX RPS6KA2 RPS6KA3 SHANK3 SHARPIN SPTAN1 SSTR2 STAT1 TANC1
